microRNA set: AAAUAAU
Species: Homo sapiens
Database: miEAA, miRBase Seed family mature

microRNAs (1):
hsa-miR-5692a
